# MAP4K2 (mitogen-activated protein kinase kinase kinase kinase 2)

Organism: Homo sapiens
Source: KEA3, STRING library
Content: functional partners from STRING

Associated proteins (327):
RASGRF1, CST7, CARD11, MAP4K4, TMEM163, VAV1, IPMK, KHK, RELL2, ACTN3, GNG12, SAV1, RASSF5, STK32C, PIK3CG, PDCD10, CDC42BPG, TRAF5, ARHGAP4, PIK3CA, TAB2, DHRS3, MAPK10, EHBP1, MAST1,
EPS8L2, GRAP, TMEM120A, ZNF197, EHF, ATL1, PLXDC2, MOS, ZNF7, TNNI2, ZNF687, CD28, TGFBRAP1, BRINP1, RPTOR, CDC42, EGFR, PPP2R2A, CHRNE, CRADD, RRAS2, PPP6C, AKT2, STRIP1, PPP1R1B,
MAP3K9, TAOK2, NFXL1, EPS8, CHMP4C, DBNL, MAPK3, MAP3K7, JADE2, PDE6C, ERBB2, STK32B, RPS6KB2, RRAGC, TMEM52, MOB4, RAP2B, PPP3CC, KIF18B, ZNF20, SDR39U1, CDC50B, PIK3C2B, SLK, AKT3,
ETV6, GRB2, IL4, WDR81, FRMD1, EGLN1, CAB39, MAP3K2, PI4KB, SGK1, RAB8A, TSC2, RAP1A, PPP2R2D, CCM2, SMG1, ZNF420, ZNF689, OXSR1, PTPRE, LRRC58, AGPAT3, PRKCD, TMEM109, TSNAX,
VRK3, GBP3, PPP2R1A, SIKE1, ITPKB, MAP2K1, EML3, ARF3, SPON2, PIK3CD, TNIK, KRIT1, HRAS, PHF10, PPIG, TRAF4, AGPAT4, ACTN2, KIF21B, MAPK8IP2, STK24, DYNC2I2, NFKB2, CACNB3, PTEN,
BOK, WAS, MAP3K11, HPS5, RFC2, VRK2, PIK3C2G, ELF4, MOB1A, ELF1, RRAGD, DUSP13B, RCE1, BFAR, PIP4K2C, TMOD4, ZNF566, MAP3K3, STK38L, PLBD1, SYK, CCDC3, LY6G6D, RRAGB, UBE3C,
BLNK, ABL1, MAP3K4, TAOK1, STRIP2, PAK1, RAB11A, SLMAP, PRKCQ, NKTR, LAT, NSMAF, MAP3K1, MICALL1, RIPK1, RAC1, PIGA, TNF, MTOR, RTN3, POLE4, RRAGA, TANK, MST1, ZFYVE19,
FCSK, PPP2R5B, SIPA1L2, LOC102724560, CTLA4, HPS6, STK39, MAP3K5, H3-7, MYD88, C3orf18, FEN1, TRADD, THBS2, STRN4, CLK2, CASP3, RAB25, PHOX2B, MOB2, SEC23IP, MAPK14, TRAF6, MBP, STK38,
CACNG7, MAP3K12, RHEB, WDR27, RPS6KB1, MAP3K19, PPP4R3A, SLC36A3, EPHA5, MAPK12, SIN3B, VRK1, MAP2K4, KIDINS220, PYGM, GMPPA, EPS8L1, A1BG-AS1, MMGT1, DNAJC6, SLC12A1, IL18R1, GAK, ERBB4, SIPA1L1,
MN1, PGAM2, TRHR, GLI4, TRAF2, SNPH, TBCD, EGLN2, EWSR1, EHD1, DMAP1, ZNF254, PPP3R1, CALCOCO2, STK32A, DUSP12, MINK1, GRAPL, MAPK8, MAPK9, ELF3, LCP2, MAP2K7, PPP4R3B, MAP3K10,
RAP2A, SGK3, ZNF121, SMOC2, RASGRP4, PHF12, AKT1, NCK1, MITF, ATP6V0C, STRN3, TAF15, STRN, MAP3K14, GSTO2, TNFRSF1A, DUSP14, PAM16, DAG1, SGK2, PPP1R3D, PXN, JUN, SCPEP1, PPP2R2B,
CSNK2B, SIPA1, ATP2A1, CDC7, PSMB10, ERBB3, SLC22A13, UBA2, PIK3C2A, FGFRL1, SNRPC, RAC2, PPP3CA, ELF5, CASP2, MEN1, EEF1G, SIGIRR, EPS8L3, PIP4K2B, GRAP2, POLE, SLC12A2, ETV7, MAPK1,
CDC27, CLK4, SNRPB, RASGRP3, MAP3K6, SLC36A2, DEGS1, MAPK11, LATS1, ELF2, LAX1, TMEM120B, GNG4, RNF187, SF1, NRK, METTL3, BLOC1S2, PTPN11, PIK3CB, AEN, SH3GL2, TNFAIP2, ARHGAP35, MAP1S,
ERCC2, ZBTB41
